Organism: Homo sapiens
Source: ChEA3 tissue library, osteoblast
Content: genes co-expressed with the factor in samples of this tissue

Co-expressed genes (299):
HOXC12, PCDH8P1, CCDC140, ANO4, AGRN, NIPAL4, SOCS1, AC098831.4, ECEL1P2, CHKB-CPT1B, SALL1, ZNF775, SH3BP2, ADGRA2, RP4-725G10.3, AC234582.2, RPL36A-HNRNPH2, COL7A1, SIM1, SPRY1, ZNF703, HOXD13, FOXF1, SLC5A2, TCIM,
TSPOAP1, CEBPB, RP11-329A14.1, HOXC13, CHST7, DAB1, PRIMA1, GPRC5B, F10, TBX5, RP11-78F17.3, PRR5, OBSCN, TBX4, OR13C2, TNFAIP2, OLFM4, HSPB3, ISL2, TWIST2, TNFSF13B, LYPD3, ALDH1A1, NYNRIN, SIX5,
RP11-1035H13.3, SERPINH1P1, FZD2, CFAP126, JAK3, CNNM1, GRIN2D, GRK5, OTULINL, MTA1, NYAP1, IRS2, NKX6-2, S1PR3, ARAP3, IRF2BPL, ACVRL1, MAB21L1, CDC42EP4, TBX3, SOD3, SNX19P2, SAP25, ECE1, LDB1,
RP11-578F21.10, MASP1, ZNF519P3, XPC, PBX2, AEBP1, TRIP10, NR2F6, STAT5B, ZCCHC3, LINC02572, AC114755.3, EPHB6, ADCY3, SFRP1, MAMDC2, STRA6, FBN2, BRINP2, RIPOR3, CLDN11, TMEM25, PLEKHA6, CRABP1, FOXF2,
ADH1B, RAB3D, RP1-4G17.5, TWIST1, OSR2, SLC10A6, SORBS1, AL078584.1, RASSF4, CTD-2545G14.7, OPRL1, ATXN7L2, MAGEL2, CHRM2, SOX12, OR7E4P, REXO1L2P, PGS1, EIF4BP2, PGM5, CLDN7, BHLHE22, MGAT1, REPIN1, SHC3,
TMEM259, HOXD12, LMTK3, PTK2B, PCDH8, AGAP3, IL32, CHST2, TLE1, TRABD, GRAMD1A, TBKBP1, CSPG4P5, MEIS1, ISL1, PDZK1IP1, IRAK3, APCDD1, PMS2P7, ADM, CLIC6, SLC22A17, PTCH1, EVX2, ADRA1B,
LGALS9, BCRP3, CPXM2, CTC-260F20.3, HLA-H, ARID3A, ADH1A, PARP4P2, AC018738.2, MEIS3, FBLN2, RASL11B, TTTY25P, CIMAP1B, PTK7, CHRDL1, OBSL1, BATF2, ZFPM1, CYP7B1, TLNRD1, RP3-509I19.1, SYPL2, SAA2-SAA4, C3,
SCRIB, DKK1, RASL11A, BMF, BICRA, PSG9, CPSF1, ADAM33, PRSS59P, CD79B, GLDN, WNT2, ARHGEF25, MARCHF10, FBLN5, RASL12, OAF, AVIL, TERT, PBX4, SHOX2, ZNF444, CEBPD, CTD-2576F9.1, LRRC4B,
PRKG2, CYP19A1, TRIM6-TRIM34, TYMP, ZC3H4, PISD, SERINC2, POM121L1P, TDRD10, HIF3A, ADHFE1, RNF44, TFAP2A, RBPMS, POU2AF3, ADAMTS7P1, APOD, CD7, EDNRB, PGM5P4, CCDC102A, RPL3P2, SOD2, GLRXP3, SLC39A8,
MAU2, SAA2, CPT1B, SLC26A6, FBLN1, EHD3, FRAS1, OGFR, UPF1, SLC75A1, ACKR4, S1PR2, HSD11B1, FBRSL1, GPR153, CORO6, EBF4, RGS2, COL27A1, RTN2, GSTT2, CTBP1, KCNIP2, MLLT6, ZBTB16,
NECTIN2, MAOA, HCG4P11, KRT8P48, TMEM79, C1QTNF7, AMN, HELZ2, GPAA1P2, RGL3, CIDEB, RNASEK-C17orf49, SAFB2, KRT38, ROM1, OR7D4, RP11-589F5.4, SECTM1, RP11-44N12.4, SIRPAP1, CEL, C1QTNF1, STK11, LRRC24, PLEKHH3,
POM121L7P, CACTIN, CD1D, ADGRD1, RP11-396M11.1, DLG4, JUND, POR, TNFRSF10C, TNIP2, CITED4, MYLKP1, RP11-15E1.6, TTYH3, HPSE2, CSNK1E, CLUHP1, CTD-2230M5.3, DEFB129, KRTAP13-6P, MED15P4, NDUFA5P8, RP11-715L17.1, RPL7AP12

Transcription factor: PAX3 (paired box 3)
